Organism: Homo sapiens
Source: ChEA3 tissue library, urinary
Content: genes co-expressed with the factor in samples of this tissue

Co-expressed genes (300):
ZNF506, HNRNPA1P54, CTCFL, CCDC125, CTD-2554C21.2, WTIP, ZNF470, C12orf76, CLN5, GALR1, KCNB1, KIAA1328, CATSPER2, CYB5R5, ALG11, NOPCHAP1, MYLK3, DELEC1, TMEM236, KIAA2012, CCDC30, OLA1P3, ZNF37BP, ZNF774, ZNF347,
ZNF549, ZNF562, CFLAR, INTU, ZNF430, RP11-169L17.3, CCDC122, C2orf81, FAM186A, RILPL2, SFT2D2, ZNF26, ZNF814, ZNF611, GK5, TMEM182, MTRFR, RP11-10O17.1, EFCAB5, KIR3DX1, PXMP4, GSTO2, LCLAT1, ZNF264, RDH16,
ZNF675, SLC27A5, FRK, HELB, PPP5D1P, FAM228B, GTF2IP7, SLC22A25, ZNF788P, INO80C, ZNF200, KLRD1, UNC80, LCN15, MLANA, ERVW-1, POU5F2, RPAP2, ZNF568, ELMOD3, CSPG4P12, SCART1, ZNF670-ZNF695, AP4S1, CA5B,
PRDM7, ZC3H11D, ZNF726, CATSPERB, RP1-76C18.1, NWD1, SPATA6L, ZNF471, HINFP, C4BPB, CCDC90B, ZDHHC15, DLEU1, WHAMMP2, RASEF, CEP43, ZSCAN30, ACSF3, ZNF37A, ZNF493, ZFP14, RP11-551L14.4, KIF6, MTO1, CYB5R4,
PAAF1, ZNF268, NEDD4, MPV17L, OPRD1, RP11-307A17.2, FAM241A, ORC4, ALG9, SLC4A5, TTC7B, FSIP2, FGF13, AC004813.1, MYH7B, STK3, WHAMMP3, ZNF765, C12orf60, STK33, RP11-308D16.2, FAM221A, WDPCP, CFAP107, KYNU,
FAM47E, SLC25A45, PLEKHD1, LYRM7, USP8, SERPINA10, PCDHGA8, EFCAB3, SOD2, DRC8, ZNF793, SAG, STK31, CFAP69, ZNF519, RP11-526A4.1, AKR1B15, NPIPB4, RP11-455G16.1, DNAH2, PARP15, RP11-226E21.4, KCNA7, XPNPEP3, GFOD2,
OR7D2, ZBTB8B, CCDC144A, FAM227A, RP11-111M22.2, SLFN12L, TCEANC2, MYCBPAP, RP11-386I23.1, ADAMTSL3, GADL1, EFCAB6, CDKL5, AC073333.1, DNAL1, ZNF674, EFHC1, AL023806.1, IGFL4, SLC13A4, DMBT1L1, BCAS4, RP11-124L9.2, SLC35A3, RAD51D,
VPS53, KPNA5, SULT1B1, ZNF844, SSTR2, ODF2L, NOS2P3, RP11-484L7.2, TMEM212, ZNF320, GTF2IRD2, LRCH3, KCNE4, ATXN3, KCNMB1, NUBPL, B4GALNT2, ZKSCAN3, TAF8, PCBD2, C8orf34, AVL9, ZNF273, ZNF891, RP11-74M13.4,
ZNF431, GOLGA6L22, PDE6A, CTD-2206N4.4, FAM9C, MIPOL1, METTL21A, ACOT11, ATP9B, FTO, SNX29P2, RILPL1, ARL17B, HERC4, AC008072.1, ADAM32, THAP6, ZNF605, PEAK1, RP5-1000K24.2, SLC22A20P, SLC24A4, ZNF490, ZNF345, SLC26A8,
CCDC169, ZNF426, SMG1P7, ZNF397, NXNL2, PDE12, POC1B, SPP2, C5AR2, ZNF546, TPH2, CSMD3, NPFFR1, SCAI, SHISA9, SLC25A16, TEX9, ASTN2, CORIN, ALOX12P2, GOSR1, TOR1AIP2, FAM151B, TOGARAM2, PCDHA9,
AP5S1, ADGRD2, TMC2, CASP16P, ZNF280D, ZNF557, ALPK1, PCDHA4, SRD5A1, ZNF630, ZNF587, ZNF8, TCAF2, NEGR1, REDIC1, RDH13, HEMK1, ZNF333, WDR31, L3MBTL1, RNFT2, AL136097.1, DMAC2L, TTC16, A1BG,
ZNF483, EFCAB11, SLC60A2, EP400P1, CRYBB2P1, KCNV1, RP11-586D19.1, GPR82, SV2C, NIBAN3, ZNF169, N4BP2L2, ZNF225, C3orf62, CNKSR3, CYP1A2, DDHD1, USP29, ST8SIA1, ZNF321P, ZNF70, SEPTIN14, GPALPP1, CYP3A5, MAPKAPK5

Transcription factor: ZNF429 (zinc finger protein 429)
